Term: prolidase deficiency
Species: Homo sapiens
Database: DISEASES (Jensen lab), knowledge channel; confidence from 1 to 5
Description: An amino acid metabolic disorder characterized by massive imidodipeptiduria, chronic and slowly healing ulcerations, recurrent infections, dysmorphic facial features, variable cognitive impairment, splenomegaly, and lack of or reduced prolidase activity that has material basis in homozygous or compound heterozygous mutation in the PEPD gene on chromosome 19q13.11.
Identifier: DOID:0111540
Synonyms: hyperimidodipeptiduria; hyperimidodipeptidurias; imidodipeptidase deficiency; peptidase deficiency; prolidase deficiencies
Parent terms: is a autosomal recessive disease; is a Skin Abnormalities; is a Genetic Skin Diseases; is a Multiple Abnormalities; is a amino acid metabolic disorder

Genes annotated directly (1):
- PEPD (peptidase D): confidence 5, MedlinePlus
